# isoprenoid binding

Organism: Gallus gallus
Source: Gene Ontology annotations
Aspect: molecular function
Evidence codes: IEA electronic annotation

Binding to an isoprenoid compound, isoprene (2-methylbuta-1,3-diene) or compounds containing or derived from linked isoprene (3-methyl-2-butenylene) residues.

Genes annotated directly (1):
- COQ9 (coenzyme Q9): enables, IEA

Further genes annotated to more specific terms (18):
A0A8V1A3P1 ABCA4 CRABP1 CYP26A1 CYP26B1 CYP26C1 CYP2W2 GDF2 NR2F2 OPN4 OPN5 RARA RBP1 RBP4 RBP4L RHO RLBP1 RXRA

Identifier: GO:0019840
Parent terms: is a lipid binding
Child terms with annotated genes: retinoid binding (18)
